intracellularly calcium-gated chloride channel activity
Sus scrofa, Gene Ontology annotations

Enables the transmembrane transfer of chloride by a channel that opens in response to stimulus by a calcium ion or ions. Transport by a channel involves catalysis of facilitated diffusion of a solute (by an energy-independent process) involving passage through a transmembrane aqueous pore or channel, without evidence for a carrier-mediated mechanism.

Identifier: GO:0005229
Synonyms: intracellular calcium activated chloride channel activity
Parent terms: is a chloride channel activity; is a ligand-gated monoatomic anion channel activity; is a intracellularly calcium-gated channel activity
Aspect: molecular function
Evidence codes: IBA biological aspect of ancestor; IEA electronic annotation; ISS sequence or structural similarity

Genes annotated directly (4):
- BEST1 (bestrophin 1): enables, IEA; ISS
- TTYH1 (tweety family member 1): enables, IBA
- TTYH2 (tweety family member 2): enables, IBA
- TTYH3 (tweety family member 3): enables, IBA; IEA

Genes annotated directly: enables, IEA; IBA (4):
CLCA1 CLCA4 CLCA2 LOC100512780

Genes annotated directly: enables, IEA (6):
ANO10, BEST3, BEST4, ANO8, VWF, ANO5
